Relations of Homo sapiens PDCD2 in curated interaction databases, through Pathway Commons

PDCD2 interacts with ABHD15 (BioGRID) [PMID 33961781]; ABHD18 (BioGRID) [PMID 33961781]; ACKR2 (BioGRID) [PMID 33961781]; BBS1 (BioGRID) [PMID 33961781]; CAMKV (BioGRID) [PMID 33961781]; CD55 (BioGRID) [PMID 33961781]; CD59 (BioGRID) [PMID 33961781]; CERK (BioGRID) [PMID 33961781]; CHUK (HPRD) [PMID 14743216]; CUL1 (HPRD) [PMID 14743216]; CUL3 (BioGRID) [PMID 35563538]; CYC1 (IntAct) [PMID 32814053]; EGLN3 (BioGRID) [PMID 26972000]; EP300 (BioGRID) [PMID 33742100]; ERRFI1 (BioGRID) [PMID 20351267]; FAS (BioGRID) [PMID 34917906]; FBXW11 (HPRD) [PMID 14743216]; FKBP5 (IntAct/BioGRID) [PMID 25036637]; GPR182 (BioGRID) [PMID 33961781]; HCFC1 (BioGRID/HPRD) [PMID 12149646]; IKBKB (HPRD) [PMID 14743216]; IKBKG (HPRD) [PMID 14743216]; IL1R2 (BioGRID) [PMID 33961781]; IQGAP2 (HPRD) [PMID 14743216]; KAT5 (IntAct) [PMID 32814053].
PDCD2 interacts with KPNA2 (HPRD) [PMID 14743216]; LMO3 (IntAct) [PMID 32814053]; LPAR6 (HPRD) [PMID 14743216]; LRPPRC (HPRD) [PMID 14743216]; LSM8 (BIND/IntAct/BioGRID/HPRD) [PMID 15231747]; MCC (HPRD) [PMID 14743216]; MGRN1 (IntAct/BioGRID) [PMID 28514442, 33961781]; MTIF2 (HPRD) [PMID 14743216]; MYC (BioGRID) [PMID 29467282]; NCOR1 (BioGRID/HPRD) [PMID 12149646]; NFKB1 (HPRD) [PMID 14743216]; NFKB2 (HPRD) [PMID 14743216]; NFKBIB (IntAct/DIP/HPRD) [PMID 14743216]; PLS1 (BioGRID) [PMID 33961781]; POLR1B (HPRD) [PMID 14743216]; POLR1D (HPRD) [PMID 14743216]; POLR1E (HPRD) [PMID 14743216]; POLR1G (HPRD) [PMID 14743216]; POLR2H (HPRD) [PMID 14743216]; POLR2L (HPRD) [PMID 14743216]; PPP1R15A (IntAct) [PMID 29109149]; PPP6R1 (IntAct/BioGRID) [PMID 24255178]; PRDM10 (BioGRID) [PMID 33961781]; PRKN (IntAct/BioGRID) [PMID 19146857]; PRMT3 (BioGRID) [PMID 33961781].
PDCD2 interacts with PSPC1 (BioGRID) [PMID 35271311]; PTGES3 (BioGRID) [PMID 35271311]; RASAL2 (HPRD) [PMID 14743216]; RECQL4 (BioGRID) [PMID 29229926]; REL (HPRD) [PMID 14743216]; RELA (HPRD) [PMID 14743216]; RHOA (BioGRID) [PMID 33961781]; RPS16 (BioGRID) [PMID 35271311]; RPS2 (IntAct/BioGRID) [PMID 26186194, 28514442, 33961781]; SEMA4B (BioGRID) [PMID 33961781]; SETDB1 (IntAct) [PMID 32814053]; SKP1 (HPRD) [PMID 14743216]; SRC (BioGRID) [PMID 33961781]; TBC1D21 (IntAct/BioGRID) [PMID 32296183]; TXLNA (BioGRID) [PMID 33961781]; UBC (IntAct) [PMID 19146857]; USP43 (IntAct/BioGRID) [PMID 19615732]; USP49 (IntAct/BioGRID) [PMID 19615732]; YWHAG (IntAct) [PMID 32814053]; ZBTB2 (BioGRID) [PMID 33961781]; ZNF277 (BioGRID) [PMID 33961781]; ZRANB1 (BioGRID) [PMID 33853758].
PDCD2 is in a complex with CHUK (CORUM) [PMID 14743216]; CUL1 (CORUM) [PMID 14743216]; FBXW11 (CORUM) [PMID 14743216]; IKBKB (CORUM) [PMID 14743216]; IKBKG (CORUM) [PMID 14743216]; IQGAP2 (CORUM) [PMID 14743216]; KPNA2 (CORUM) [PMID 14743216]; LRPPRC (CORUM) [PMID 14743216]; MCC (CORUM) [PMID 14743216]; MTIF2 (CORUM) [PMID 14743216]; NFKB1 (CORUM) [PMID 14743216]; NFKB2 (CORUM) [PMID 14743216]; NFKBIB (CORUM) [PMID 14743216]; POLR1A (CORUM) [PMID 14743216]; POLR1B (CORUM) [PMID 14743216]; POLR1D (CORUM) [PMID 14743216]; POLR1E (CORUM) [PMID 14743216]; POLR1G (CORUM) [PMID 14743216]; POLR2H (CORUM) [PMID 14743216]; POLR2L (CORUM) [PMID 14743216]; RASAL2 (CORUM) [PMID 14743216]; REL (CORUM) [PMID 14743216]; RELA (CORUM) [PMID 14743216]; SKP1 (CORUM) [PMID 14743216].